Organism: Homo sapiens
Source: Harmonizome

COMT, DBH, LRTOMT, MAOA, MAOB, SLC6A3 (catechol-containing compound catabolic process; The chemical reactions and pathways resulting in the breakdown of catechol-containing compounds. Catechol is a compound containing a pyrocatechol nucleus or substituent. (Gene Ontology, GO_0019614))
FAM20C, HTRA1, SLC34A1 (dentinogenesis; The process whose specific outcome is the formation of dentin, the mineralized tissue that constitutes the major bulk of teeth. Dentin may be one of three types: primary dentin, secondary dentin, and tertiary dentin. (Gene Ontology, GO_0097187))
CCL19, CCL21, CCR7, DOCK2, MYH9 (establishment of t cell polarity; The directed orientation of T cell signaling molecules and associated membrane rafts towards a chemokine gradient or a contact point with antigen presenting cell. (Gene Ontology, GO_0001768))
MAPK14 (p38mapk cascade; An intracellular protein kinase cascade containing at least a p38 MAPK, a MAPKK and a MAP3K. The cascade can also contain two additional tiers: the upstream MAP4K and the downstream MAP Kinase-activated kinase (MAPKAPK). The kinases in each tier phosphorylate and activate the kinases in the downstream tier to transmit a signal within a cell. (Gene Ontology, GO_0038066))
EPHA4, KLK8, SPP1, TNR (negative regulation of axon regeneration; Any process that stops, prevents, or reduces the frequency, rate or extent of axon regeneration. (Gene Ontology, GO_0048681))
MYOC (erbb3 signaling pathway; A series of molecular signals initiated by binding of a ligand to the tyrosine kinase receptor ERBB3 on the surface of a cell. The pathway ends with regulation of a downstream cellular process, e.g. transcription. ERBB3 receptors have impaired kinase activity and rely on the kinase activity of the heterodimer partner for activation and signal transmission. (Gene Ontology, GO_0038129))
DGAT2, LPCAT3 (regulation of plasma lipoprotein particle levels; Any process involved in the maintenance of internal levels of plasma lipoprotein particles within an organism. (Gene Ontology, GO_0097006))
TREM1, TUSC2 (neutrophil mediated killing of gram-negative bacterium; The directed killing of a gram-negative bacterium by a neutrophil. (Gene Ontology, GO_0070945))
CDC42, CTNNB1, EDA, GNAS, HDAC1, HDAC2 (hair follicle placode formation; The developmental process in which a hair placode forms. An hair follicle placode is a thickening of the ectoderm that will give rise to the hair follicle bud. (Gene Ontology, GO_0060789))
HOXA1 (semicircular canal formation; The developmental process pertaining to the initial formation of the semicircular canal from the otic vesicle. This process begins with the regionalization of the vesicle that specifies the area where the vesicles will form and continues through the process of fusion which forms the initial tubes. (Gene Ontology, GO_0060876))
HSPA6, RBBP7 (heat acclimation; Any process that increases heat tolerance of an organism in response to high temperatures. (Gene Ontology, GO_0010286))
NR1H4 (cellular response to bile acid; Any process that results in a change in state or activity of a cell (in terms of movement, secretion, enzyme production, gene expression, etc.) as a result of a bile acid stimulus. (Gene Ontology, GO_1903413))
CDO1, CSAD (taurine biosynthetic process; The chemical reactions and pathways resulting in the formation of taurine (2-aminoethanesulfonic acid), a sulphur-containing amino acid derivative important in the metabolism of fats. (Gene Ontology, GO_0042412))
ALOX15, SHPK (response to interleukin-13; Any process that results in a change in state or activity of a cell or an organism (in terms of movement, secretion, enzyme production, gene expression, etc.) as a result of an interleukin-13 stimulus. (Gene Ontology, GO_0035962))
FGF10, RBP4, TP63 (female genitalia morphogenesis; The process in which the anatomical structures of female genitalia are generated and organized. (Gene Ontology, GO_0048807))
AGMAT, ODC1, PAOX (putrescine biosynthetic process; The chemical reactions and pathways resulting in the formation of putrescine, 1,4-diaminobutane; putrescine can be synthesized from arginine or ornithine and is the metabolic precursor of spermidine and spermine. (Gene Ontology, GO_0009446))
IFNA2, TNFRSF21 (negative regulation of interleukin-5 secretion; Any process that stops, prevents or reduces the frequency, rate or extent of interleukin-5 secretion. (Gene Ontology, GO_2000663))
BATF, IL4, IL6, IRF4, STAT6, ZFPM1 (t-helper cell lineage commitment; The process in which a CD4-positive, alpha-beta T cell becomes committed to becoming a T-helper cell, a CD4-positive, alpha-beta T cell specialized to promote various immunological processes. (Gene Ontology, GO_0002295))
CTPS1, CTPS2 ('de novo' ctp biosynthetic process; The chemical reactions and pathways resulting in the formation of cytidine 5'-triphosphate (CTP) from simpler components. (Gene Ontology, GO_0044210))
FOXC2, SERPINE1, TNFAIP3 (regulation of vascular wound healing; Any process that modulates the rate, frequency, or extent of blood vessel formation when new vessels emerge from the proliferation of pre-existing blood vessels and contribute to the series of events that restore integrity to damaged vasculature. (Gene Ontology, GO_0061043))
INPP5F (phosphatidylinositol catabolic process; The chemical reactions and pathways resulting in the breakdown of phosphatidylinositol, any glycophospholipid with its sn-glycerol 3-phosphate residue is esterified to the 1-hydroxyl group of 1D-myo-inositol. (Gene Ontology, GO_0031161))
DUSP11, PNKP, RNGTT (polynucleotide dephosphorylation; The process of removing one or more phosphate groups from a polynucleotide. (Gene Ontology, GO_0098501))
CEP250, CTNNB1, NEK2 (regulation of centriole-centriole cohesion; Any process that modulates the extent to which the two centrioles within a centrosome remain tightly paired; may be mediated by the assembly and disassembly of a proteinaceous linker. (Gene Ontology, GO_0030997))
ASPH, HIF1AN (peptidyl-aspartic acid hydroxylation; The hydroxylation of peptidyl-aspartic acid to form peptidyl-hydroxyaspartic acid. (Gene Ontology, GO_0042264))
IHH, SHH (intein-mediated protein splicing; The removal of an internal amino acid sequence (an intein) from a protein during protein maturation; the excision of inteins is precise and the N- and C-terminal exteins are joined by a normal peptide bond. Protein splicing involves 4 nucleophilic displacements by the 3 conserved splice junction residues. (Gene Ontology, GO_0016539))
NOTCH1, ZFPM1 (mitral valve formation; The developmental process pertaining to the initial formation of the mitral valve from unspecified parts. This process begins with the specific processes that contribute to the appearance of the discrete structure and ends when the structural rudiment is recognizable. (Gene Ontology, GO_0003192))
CDH3 (regulation of melanosome transport; Any process that modulates the frequency, rate or extent of melanosome transport. (Gene Ontology, GO_1902908))
CYP1A2 (oxidative deethylation; The process of removing one or more ethyl groups from a molecule, involving the oxidation (i.e. electron loss) of one or more atoms in the substrate. (Gene Ontology, GO_0071615))
AURKA, AURKB, CCNB1, SBDS (spindle stabilization; Any process involved in maintaining the structure and integrity of the spindle. (Gene Ontology, GO_0043146))
BHLHE22, CABP4, IRX5, VSX1, VSX2 (retinal bipolar neuron differentiation; The process in which a relatively unspecialized cell acquires specialized features of a bipolar cell, the last neuron to be generated in the retina. (Gene Ontology, GO_0060040))

Collection: GO Biological Process Annotations 2015
